CDF3 binding targets
Arabidopsis thaliana, Plant Cistrome DAP-seq (O'Malley et al. 2016)

Family: C2C2dof
Product: cycling DOF factor 3
GEO sample: GSM1925188
Assay: DAP-seq on native, methylated leaf genomic DNA
Peaks: 8096
Target rule: peak summit from 1,000 bp upstream to 200 bp downstream of the gene start

Genes with a peak near their start (2973):
3BETAHSD/D1, 4CL1, AACT1, AAE13, AAE17, AAP3, AAP7, ABCB12, ABCB13, ABCB15, ABCB28, ABCB6, ABCC12, ABCC3, ABCC4, ABCC5, ABCD1, ABCG14, ABCG18, ABCG25, ABCG3, ABCI14, ABI1, ABO5, ACA10,
ACHT4, ACHT5, ACL, ACR8, ACS7, ACT12, ACT8, ACT9, ACYB-2, ADF5, ADNT1, ADR1, ADS1, AFP2, AGAL2, AGD6, AGD9, AGF2, AGL15, AGL28, AGL34, AGL6, AGL62, AGL66, AGL71,
AGL90, AGO10, AGO3, AGP24, AGP31, AHL18, AHL22, AHP3, AIF1, AIM1, ALDH2B4, ALDH2B7, ALE1, ALL1, ALMT9, alpha-ADR, ANL2, ANTR2, AO, AOX2, APG2, APK3, APL4, APO1, APRL6,
APS2, AR401, ARABIDILLO-2, AREB3, ARF10, ARF17, ARF3, ARF4, ARF9, ARFB1A, ARGAH1, ARI15, ARI9, ARIA, ARK3, ARL2, ARO1, ARO4, ARP1, AS1, ASD2, ASE2, ASF1B, ASHH4, ASP1,
AST56, AT-HSFB2B, AT-P4H-1, At17.1, AT1G01080, AT1G01390, AT1G01570, AT1G01830, AT1G01840, AT1G02020, AT1G02070, AT1G02074, AT1G02110, AT1G02260, AT1G02360, AT1G02391, AT1G02710, AT1G02740, AT1G03040, AT1G03050, AT1G03280, AT1G03540, AT1G03620, AT1G03720, AT1G04330,
AT1G04430, AT1G04684, AT1G04880, AT1G04985, AT1G04990, AT1G05030, AT1G05060, AT1G05140, AT1G05670, AT1G05710, AT1G05805, AT1G05950, AT1G06050, AT1G06060, AT1G06137, AT1G06149, AT1G06210, AT1G06340, AT1G06360, AT1G06420, AT1G06440, AT1G06450, AT1G06550, AT1G06560, AT1G06810,
AT1G06840, AT1G06890, AT1G07200, AT1G07210, AT1G07220, AT1G07300, AT1G07470, AT1G07520, AT1G07650, AT1G07710, AT1G07990, AT1G08050, AT1G08165, AT1G08315, AT1G08590, AT1G08890, AT1G09040, AT1G09250, AT1G09320, AT1G09400, AT1G09410, AT1G09580, AT1G09812, AT1G10020, AT1G10120,
AT1G11030, AT1G11090, AT1G11120, AT1G11160, AT1G11170, AT1G11175, AT1G11185, AT1G11210, AT1G11220, AT1G11370, AT1G11380, AT1G11550, AT1G11710, AT1G11820, AT1G11925, AT1G11940, AT1G11950, AT1G11960, AT1G11970, AT1G12050, AT1G12190, AT1G12760, AT1G13380, AT1G13480, AT1G13485,
AT1G13605, AT1G13670, AT1G13920, AT1G14040, AT1G14180, AT1G14460, AT1G14470, AT1G14480, AT1G14518, AT1G14600, AT1G14630, AT1G14910, AT1G14990, AT1G15060, AT1G15090, AT1G15420, AT1G15430, AT1G15450, AT1G15670, AT1G15760, AT1G16210, AT1G16220, AT1G16310, AT1G16430, AT1G16500,
AT1G16515, AT1G16520, AT1G16635, AT1G16650, AT1G16680, AT1G17340, AT1G17570, AT1G17665, AT1G17744, AT1G18070, AT1G18090, AT1G18210, AT1G18270, AT1G18280, AT1G18460, AT1G18470, AT1G18720, AT1G18810, AT1G19000, AT1G19010, AT1G19160, AT1G19170, AT1G19430, AT1G19480, AT1G19600,
AT1G19930, AT1G20210, AT1G20220, AT1G20270, AT1G20280, AT1G20530, AT1G20540, AT1G20735, AT1G20750, AT1G20760, AT1G20800, AT1G20810, AT1G20823, AT1G20910, AT1G21090, AT1G21140, AT1G21350, AT1G21520, AT1G21530, AT1G21651, AT1G21660, AT1G21740, AT1G21835, AT1G22010, AT1G22060,
AT1G22160, AT1G22230, AT1G22440, AT1G22490, AT1G22520, AT1G22600, AT1G23130, AT1G23149, AT1G23150, AT1G23700, AT1G24090, AT1G24095, AT1G24200, AT1G24210, AT1G24320, AT1G24330, AT1G24388, AT1G24420, AT1G24735, AT1G25230, AT1G25472, AT1G25500, AT1G25570, AT1G26190, AT1G26680,
AT1G26720, AT1G26790, AT1G27050, AT1G27135, AT1G27150, AT1G27190, AT1G27200, AT1G27250, AT1G27385, AT1G27900, AT1G28007, AT1G28080, AT1G28190, AT1G28305, AT1G28630, AT1G28710, AT1G28740, AT1G28750, AT1G28760, AT1G29160, AT1G29240, AT1G29290, AT1G29320, AT1G29560, AT1G29620,
AT1G29950, AT1G29951, AT1G29952, AT1G29965, AT1G30016, AT1G30080, AT1G30600, AT1G30660, AT1G30740, AT1G30820, AT1G31240, AT1G31250, AT1G31772, AT1G32020, AT1G32172, AT1G32720, AT1G32928, AT1G33475, AT1G33607, AT1G33680, AT1G33790, AT1G34560, AT1G34575, AT1G35350, AT1G36070,
AT1G36920, AT1G36925, AT1G36942, AT1G42430, AT1G42980, AT1G43000, AT1G44020, AT1G44160, AT1G44542, AT1G44608, AT1G45010, AT1G45170, AT1G45180, AT1G45332, AT1G45403, AT1G47330, AT1G47370, AT1G47497, AT1G48090, AT1G48200, AT1G48210, AT1G48220, AT1G48530, AT1G48540, AT1G48610,
AT1G48730, AT1G48745, AT1G48900, AT1G49050, AT1G49200, AT1G49230, AT1G49310, AT1G49470, AT1G49475, AT1G49560, AT1G49960, AT1G50100, AT1G50325, AT1G50380, AT1G50570, AT1G50660, AT1G50830, AT1G51200, AT1G51340, AT1G51355, AT1G51400, AT1G51520, AT1G51970, AT1G52320, AT1G52350,
AT1G52360, AT1G52700, AT1G52820, AT1G53010, AT1G53023, AT1G53039, AT1G53120, AT1G53163, AT1G53430, AT1G53625, AT1G53980, AT1G54240, AT1G54310, AT1G54460, AT1G55200, AT1G55210, AT1G55360, AT1G55475, AT1G55550, AT1G55800, AT1G55840, AT1G55960, AT1G56210, AT1G56385, AT1G56418,
AT1G56553, AT1G57540, AT1G57610, AT1G57980, AT1G58090, AT1G58110, AT1G58242, AT1G58590, AT1G59453, AT1G59550, AT1G60160, AT1G61065, AT1G61105, AT1G61165, AT1G61240, AT1G61350, AT1G61600, AT1G61730, AT1G61760, AT1G61840, AT1G61980, AT1G62030, AT1G62045, AT1G62250, AT1G62305,
AT1G62310, AT1G62350, AT1G62690, AT1G62850, AT1G62870, AT1G62880, AT1G63410, AT1G63420, AT1G63480, AT1G63730, AT1G63740, AT1G63810, AT1G63820, AT1G63830, AT1G63950, AT1G63960, AT1G64180, AT1G64235, AT1G64290, AT1G64355, AT1G64610, AT1G64700, AT1G64760, AT1G64920, AT1G65032,
AT1G65050, AT1G65160, AT1G65481, AT1G65483, AT1G65780, AT1G65810, AT1G66235, AT1G66250, AT1G66360, AT1G66855, AT1G66860, AT1G67120, AT1G67340, AT1G67650, AT1G67660, AT1G67720, AT1G67800, AT1G68070, AT1G68220, AT1G68330, AT1G68380, AT1G68390, AT1G68400, AT1G68430, AT1G68710,
AT1G68820, AT1G68920, AT1G68970, AT1G68980, AT1G69170, AT1G69250, AT1G69252, AT1G69290, AT1G69420, AT1G69570, AT1G69572, AT1G69580, AT1G69790, AT1G69825, AT1G69900, AT1G69910, AT1G69990, AT1G70040, AT1G70130, AT1G70150, AT1G70390, AT1G70470, AT1G70740, AT1G70780, AT1G70782,
AT1G70870, AT1G70990, AT1G71110, AT1G71360, AT1G71700, AT1G71870, AT1G71900, AT1G72010, AT1G72210, AT1G72416, AT1G72570, AT1G72720, AT1G72860, AT1G72960, AT1G73066, AT1G73380, AT1G73390, AT1G73440, AT1G73875, AT1G73900, AT1G74010, AT1G74050, AT1G74055, AT1G74545, AT1G74630,
AT1G75060, AT1G75070, AT1G75400, AT1G75760, AT1G75800, AT1G75810, AT1G75890, AT1G75891, AT1G76190, AT1G76250, AT1G76280, AT1G76620, AT1G76660, AT1G76800, AT1G76910, AT1G76994, AT1G77020, AT1G77060, AT1G77145, AT1G77460, AT1G77480, AT1G77655, AT1G77750, AT1G77830, AT1G77840,
AT1G77890, AT1G77940, AT1G78110, AT1G78250, AT1G78265, AT1G78480, AT1G78810, AT1G78820, AT1G78865, AT1G78880, AT1G78882, AT1G78890, AT1G79170, AT1G79420, AT1G79520, AT1G79640, AT1G80220, AT1G80245, AT1G80325, AT1G80360, AT1G80510, AT1G80620, AT1G80630, AT1G80640, AT1G80690,
AT1G80700, AT1G80831, AT2G01010, AT2G01023, AT2G01210, AT2G01370, AT2G01422, AT2G01710, AT2G01913, AT2G01970, AT2G02650, AT2G02880, AT2G02890, AT2G02900, AT2G03250, AT2G03350, AT2G03500, AT2G03570, AT2G03780, AT2G03932, AT2G03933, AT2G04070, AT2G04305, AT2G04675, AT2G04750,
AT2G05050, AT2G05294, AT2G05360, AT2G05580, AT2G05760, AT2G05920, AT2G07042, AT2G07280, AT2G10020, AT2G10537, AT2G10975, AT2G12557, AT2G13840, AT2G13900, AT2G14060, AT2G14070, AT2G14270, AT2G14290, AT2G14900, AT2G15170, AT2G15240, AT2G15270, AT2G15590, AT2G15730, AT2G15830,
AT2G16880, AT2G16881, AT2G16990, AT2G17110, AT2G17140, AT2G17320, AT2G17540, AT2G17650, AT2G17723, AT2G17880, AT2G17990, AT2G18162, AT2G18180, AT2G18400, AT2G18410, AT2G18590, AT2G18630, AT2G18780, AT2G18876, AT2G19210, AT2G19420, AT2G19440, AT2G19540, AT2G19572, AT2G19582,
AT2G19700, AT2G19710, AT2G19850, AT2G20060, AT2G20100, AT2G20320, AT2G20515, AT2G20595, AT2G20597, AT2G20620, AT2G20721, AT2G20722, AT2G20723, AT2G21180, AT2G21187, AT2G21188, AT2G21210, AT2G21220, AT2G21670, AT2G21680, AT2G21860, AT2G22050, AT2G22345, AT2G22482, AT2G22730,
AT2G22795, AT2G22941, AT2G23440, AT2G23700, AT2G23780, AT2G23790, AT2G23940, AT2G24030, AT2G24140, AT2G24230, AT2G24280, AT2G24330, AT2G24440, AT2G24696, AT2G24700, AT2G25070, AT2G25220, AT2G25460, AT2G25480, AT2G25482, AT2G25605, AT2G25650, AT2G25670, AT2G25790, AT2G25910,
AT2G25970, AT2G26030, AT2G26230, AT2G26340, AT2G26380, AT2G26730, AT2G27140, AT2G27228, AT2G27270, AT2G27402, AT2G27420, AT2G27500, AT2G27680, AT2G27700, AT2G27710, AT2G28085, AT2G28140, AT2G28150, AT2G28270, AT2G28315, AT2G28320, AT2G28510, AT2G28660, AT2G28870, AT2G29790,
AT2G30160, AT2G30220, AT2G30450, AT2G30620, AT2G30700, AT2G30710, AT2G30890, AT2G30945, AT2G30960, AT2G31480, AT2G31490, AT2G31820, AT2G31920, AT2G31930, AT2G31940, AT2G32000, AT2G32210, AT2G32310, AT2G32315, AT2G32487, AT2G32710, AT2G32820, AT2G32885, AT2G33170, AT2G33180,
AT2G33320, AT2G33400, AT2G33490, AT2G33509, AT2G33840, AT2G34080, AT2G34110, AT2G34140, AT2G34150, AT2G34186, AT2G34190, AT2G34540, AT2G34585, AT2G34655, AT2G34670, AT2G35155, AT2G35170, AT2G35330, AT2G35540, AT2G35733, AT2G35736, AT2G35820, AT2G35880, AT2G36140, AT2G36150,
AT2G36160, AT2G36340, AT2G36430, AT2G36520, AT2G36550, AT2G36570, AT2G37035, AT2G37100, AT2G37435, AT2G37600, AT2G37930, AT2G37975, AT2G38090, AT2G38150, AT2G38160, AT2G38330, AT2G38410, AT2G38420, AT2G38510, AT2G38610, AT2G38970, AT2G39240, AT2G39300, AT2G39390, AT2G39400,
AT2G39630, AT2G39725, AT2G39790, AT2G39795, AT2G39851, AT2G39860, AT2G39950, AT2G39980, AT2G40081, AT2G40110, AT2G40120, AT2G40230, AT2G40233, AT2G40360, AT2G40390, AT2G40480, AT2G40520, AT2G40910, AT2G41233, AT2G41250, AT2G41330, AT2G41550, AT2G41800, AT2G41910, AT2G41980,
AT2G42080, AT2G42110, AT2G42690, AT2G42700, AT2G42910, AT2G42970, AT2G42975, AT2G43090, AT2G43120, AT2G43340, AT2G43440, AT2G43795, AT2G43945, AT2G43990, AT2G44000, AT2G44130, AT2G44210, AT2G44430, AT2G44670, AT2G44760, AT2G44800, AT2G45340, AT2G45590, AT2G45750, AT2G46200,
AT2G46455, AT2G46460, AT2G46630, AT2G46890, AT2G46900, AT2G47250, AT2G47390, AT2G47790, AT2G47960, AT2G48020, AT2G48030, AT3G01060, AT3G01175, AT3G01310, AT3G01325, AT3G01660, AT3G01750, AT3G01810, AT3G01960, AT3G02290, AT3G02330, AT3G02335, AT3G02340, AT3G02360, AT3G02500,
AT3G02700, AT3G02710, AT3G02770, AT3G02880, AT3G02890, AT3G02910, AT3G03240, AT3G03270, AT3G03350, AT3G03510, AT3G03550, AT3G03626, AT3G03700, AT3G03770, AT3G03790, AT3G03828, AT3G03880, AT3G04000, AT3G04350, AT3G04590, AT3G04732, AT3G04960, AT3G05050, AT3G05220, AT3G05327,
AT3G05540, AT3G05545, AT3G05940, AT3G06142, AT3G06145, AT3G06150, AT3G06200, AT3G06330, AT3G06340, AT3G06770, AT3G06890, AT3G07110, AT3G07290, AT3G07320, AT3G07450, AT3G07500, AT3G07568, AT3G07710, AT3G07720, AT3G07760, AT3G08600, AT3G08610, AT3G08620, AT3G09010, AT3G09340,
AT3G09505, AT3G09890, AT3G09980, AT3G10130, AT3G10880, AT3G10915, AT3G10930, AT3G11230, AT3G11740, AT3G11850, AT3G11860, AT3G12040, AT3G12180, AT3G12760, AT3G12915, AT3G12950, AT3G13000, AT3G13061, AT3G13062, AT3G13310, AT3G13480, AT3G13680, AT3G13900, AT3G13930, AT3G13950,
AT3G13990, AT3G14172, AT3G14260, AT3G14410, AT3G14595, AT3G14730, AT3G15260, AT3G15300, AT3G15380, AT3G15420, AT3G15430, AT3G15800, AT3G15970, AT3G16070, AT3G16160, AT3G16180, AT3G16220, AT3G16230, AT3G16280, AT3G16330, AT3G16350, AT3G16660, AT3G16800, AT3G16940, AT3G16970,
AT3G17120, AT3G17261, AT3G17400, AT3G17410, AT3G17490, AT3G17500, AT3G17740, AT3G17750, AT3G17800, AT3G17940, AT3G17950, AT3G17998, AT3G18020, AT3G18420, AT3G18470, AT3G18580, AT3G18640, AT3G18773, AT3G18940, AT3G19030, AT3G19035, AT3G19055, AT3G19100, AT3G19235, AT3G19460,
AT3G19550, AT3G20395, AT3G20730, AT3G20898, AT3G20966, AT3G21080, AT3G21140, AT3G21540, AT3G21610, AT3G22022, AT3G22070, AT3G22080, AT3G22090, AT3G22100, AT3G22520, AT3G22580, AT3G22720, AT3G22723, AT3G22870, AT3G22940, AT3G22968, AT3G22970, AT3G23300, AT3G23420, AT3G23930,
AT3G23955, AT3G23960, AT3G24110, AT3G24180, AT3G24190, AT3G24542, AT3G24610, AT3G24700, AT3G25030, AT3G25090, AT3G25120, AT3G25130, AT3G25190, AT3G25200, AT3G25233, AT3G25240, AT3G25580, AT3G25590, AT3G25610, AT3G25640, AT3G25660, AT3G25700, AT3G25727, AT3G25795, AT3G26460,
AT3G26470, AT3G26490, AT3G26511, AT3G27040, AT3G27140, AT3G27230, AT3G27290, AT3G27320, AT3G27390, AT3G27400, AT3G27416, AT3G27420, AT3G27700, AT3G27809, AT3G27835, AT3G28310, AT3G28330, AT3G28540, AT3G28580, AT3G28610, AT3G28620, AT3G28630, AT3G28700, AT3G28820, AT3G28850,
AT3G28925, AT3G29036, AT3G29050, AT3G29633, AT3G29797, AT3G30345, AT3G32160, AT3G32200, AT3G32940, AT3G41761, AT3G41979, AT3G42130, AT3G42155, AT3G42160, AT3G42830, AT3G42940, AT3G43220, AT3G43402, AT3G43490, AT3G43610, AT3G43890, AT3G43900, AT3G44160, AT3G44220, AT3G44440,
AT3G44760, AT3G44820, AT3G44955, AT3G44960, AT3G44970, AT3G45093, AT3G45160, AT3G45200, AT3G45230, AT3G45248, AT3G45252, AT3G45275, AT3G45390, AT3G45400, AT3G45430, AT3G45570, AT3G45577, AT3G45810, AT3G46240, AT3G46630, AT3G46700, AT3G46720, AT3G46990, AT3G47120, AT3G47130,
AT3G47210, AT3G47250, AT3G47400, AT3G47560, AT3G47570, AT3G47910, AT3G48060, AT3G48131, AT3G48420, AT3G48440, AT3G48550, AT3G48570, AT3G48840, AT3G48980, AT3G49115, AT3G49142, AT3G49150, AT3G49307, AT3G49440, AT3G49540, AT3G49930, AT3G49950, AT3G50120, AT3G50123, AT3G50350,
AT3G50650, AT3G50780, AT3G50800, AT3G50808, AT3G50810, AT3G51130, AT3G51290, AT3G51340, AT3G51620, AT3G51710, AT3G51720, AT3G51870, AT3G52260, AT3G52480, AT3G52520, AT3G52580, AT3G52610, AT3G52740, AT3G52900, AT3G53690, AT3G53930, AT3G53950, AT3G54080, AT3G54150, AT3G54160,
AT3G54270, AT3G54290, AT3G54390, AT3G54400, AT3G54410, AT3G54550, AT3G54570, AT3G54760, AT3G54780, AT3G55240, AT3G55520, AT3G56430, AT3G56480, AT3G56760, AT3G56810, AT3G56930, AT3G57120, AT3G57160, AT3G57400, AT3G57450, AT3G57590, AT3G57600, AT3G57710, AT3G57720, AT3G57800,
AT3G58020, AT3G58220, AT3G58320, AT3G58730, AT3G58760, AT3G58770, AT3G58800, AT3G59020, AT3G59070, AT3G59150, AT3G59210, AT3G59230, AT3G59440, AT3G59450, AT3G59570, AT3G59580, AT3G59590, AT3G59765, AT3G59950, AT3G60075, AT3G60080, AT3G60320, AT3G60450, AT3G60800, AT3G60810,
AT3G60960, AT3G61010, AT3G61210, AT3G61670, AT3G61690, AT3G61700, AT3G61790, AT3G61950, AT3G62080, AT3G62270, AT3G62380, AT3G62620, AT3G62790, AT3G62820, AT3G63050, AT3G63240, AT3G66652, AT4G00305, AT4G00880, AT4G00940, AT4G01020, AT4G01455, AT4G01460, AT4G01593, AT4G01960,
AT4G01985, AT4G02200, AT4G02410, AT4G02425, AT4G02480, AT4G02540, AT4G02620, AT4G02630, AT4G02660, AT4G02690, AT4G03010, AT4G03115, AT4G03120, AT4G03140, AT4G03230, AT4G03565, AT4G04200, AT4G04315, AT4G04650, AT4G04670, AT4G04690, AT4G04960, AT4G04972, AT4G05018, AT4G05260,
AT4G05497, AT4G06490, AT4G06688, AT4G07786, AT4G08035, AT4G08039, AT4G08170, AT4G08176, AT4G08260, AT4G08800, AT4G08868, AT4G08967, AT4G09130, AT4G09160, AT4G09360, AT4G09462, AT4G09660, AT4G09880, AT4G09950, AT4G09965, AT4G09970, AT4G10130, AT4G10140, AT4G10260, AT4G10265,
AT4G10613, AT4G10680, AT4G10890, AT4G10925, AT4G11160, AT4G11211, AT4G11270, AT4G11440, AT4G11450, AT4G11560, AT4G11570, AT4G11680, AT4G11690, AT4G12432, AT4G12790, AT4G12810, AT4G12820, AT4G12825, AT4G12830, AT4G12917, AT4G13261, AT4G13266, AT4G13450, AT4G13505, AT4G13580,
AT4G13590, AT4G13600, AT4G13720, AT4G13730, AT4G13990, AT4G14020, AT4G14090, AT4G14096, AT4G14250, AT4G14320, AT4G14330, AT4G14342, AT4G15160, AT4G15242, AT4G15270, AT4G15670, AT4G15720, AT4G15830, AT4G15840, AT4G16080, AT4G16090, AT4G16140, AT4G16442, AT4G16447, AT4G16560,
AT4G16580, AT4G16680, AT4G16695, AT4G16748, AT4G16770, AT4G17250, AT4G17360, AT4G17370, AT4G17565, AT4G17660, AT4G17670, AT4G17720, AT4G17760, AT4G17810, AT4G17960, AT4G18450, AT4G18465, AT4G18630, AT4G18840, AT4G19010, AT4G19060, AT4G19180, AT4G19200, AT4G19360, AT4G19410,
AT4G19530, AT4G19830, AT4G19950, AT4G20040, AT4G20095, AT4G20300, AT4G20800, AT4G20970, AT4G21260, AT4G21630, AT4G22160, AT4G22212, AT4G22440, AT4G22560, AT4G22940, AT4G23040, AT4G23050, AT4G23110, AT4G23370, AT4G23380, AT4G23390, AT4G23720, AT4G23770, AT4G23870, AT4G23930,
AT4G24050, AT4G24060, AT4G24420, AT4G24710, AT4G24805, AT4G24970, AT4G25790, AT4G26130, AT4G26483, AT4G26540, AT4G26580, AT4G26582, AT4G26660, AT4G26675, AT4G26950, AT4G27415, AT4G27560, AT4G27620, AT4G27660, AT4G27885, AT4G27890, AT4G28080, AT4G28290, AT4G28300, AT4G29100,
AT4G29450, AT4G29680, AT4G29960, AT4G30020, AT4G30350, AT4G30500, AT4G30940, AT4G31000, AT4G31030, AT4G31240, AT4G31248, AT4G31270, AT4G31290, AT4G31360, AT4G31460, AT4G31630, AT4G31640, AT4G31660, AT4G31740, AT4G31985, AT4G32030, AT4G32340, AT4G32350, AT4G32360, AT4G32600,
AT4G32670, AT4G32700, AT4G32820, AT4G32924, AT4G32930, AT4G32970, AT4G33160, AT4G33170, AT4G33440, AT4G33590, AT4G33960, AT4G33980, AT4G34220, AT4G34555, AT4G34588, AT4G34750, AT4G35500, AT4G35510, AT4G35540, AT4G35720, AT4G35733, AT4G35987, AT4G36180, AT4G36190, AT4G36270,
AT4G36520, AT4G36590, AT4G36600, AT4G36660, AT4G36750, AT4G36840, AT4G36860, AT4G36970, AT4G37022, AT4G37180, AT4G37210, AT4G37225, AT4G37235, AT4G37240, AT4G37250, AT4G37510, AT4G37550, AT4G37660, AT4G37690, AT4G37860, AT4G37900, AT4G38480, AT4G38780, AT4G38781, AT4G38790,
AT4G39170, AT4G39753, AT4G39840, AT4G39865, AT4G39870, AT4G39985, AT5G01020, AT5G01030, AT5G01050, AT5G01200, AT5G01300, AT5G01365, AT5G01660, AT5G01720, AT5G01740, AT5G02330, AT5G02580, AT5G02760, AT5G03130, AT5G03640, AT5G04120, AT5G04350, AT5G04550, AT5G04885, AT5G04980,
AT5G05365, AT5G05790, AT5G06330, AT5G06490, AT5G06540, AT5G06610, AT5G06670, AT5G07040, AT5G07260, AT5G07330, AT5G07360, AT5G07800, AT5G07810, AT5G07910, AT5G07940, AT5G08350, AT5G09345, AT5G09445, AT5G09460, AT5G09461, AT5G09462, AT5G09463, AT5G09800, AT5G10040, AT5G10278,
AT5G10290, AT5G10350, AT5G10460, AT5G10530, AT5G10540, AT5G10570, AT5G10650, AT5G10750, AT5G11020, AT5G11130, AT5G11140, AT5G11870, AT5G12060, AT5G12150, AT5G12890, AT5G12950, AT5G12970, AT5G13310, AT5G13370, AT5G13760, AT5G13770, AT5G13880, AT5G14210, AT5G14370, AT5G14495,
AT5G14770, AT5G14970, AT5G15260, AT5G15265, AT5G15520, AT5G15560, AT5G15640, AT5G15660, AT5G15790, AT5G15815, AT5G15820, AT5G15845, AT5G15948, AT5G15950, AT5G16010, AT5G16030, AT5G16360, AT5G16450, AT5G16610, AT5G16680, AT5G16720, AT5G17080, AT5G17270, AT5G17470, AT5G17570,
AT5G17670, AT5G17700, AT5G17730, AT5G17795, AT5G17840, AT5G17847, AT5G17850, AT5G17980, AT5G18130, AT5G18260, AT5G18310, AT5G18403, AT5G18490, AT5G18650, AT5G18980, AT5G19060, AT5G19700, AT5G19950, AT5G19960, AT5G20060, AT5G20160, AT5G20450, AT5G20460, AT5G20810, AT5G21030,
AT5G21970, AT5G22090, AT5G22210, AT5G22310, AT5G22780, AT5G22850, AT5G23370, AT5G23400, AT5G23405, AT5G23480, AT5G23830, AT5G24240, AT5G24250, AT5G24390, AT5G24430, AT5G25240, AT5G25265, AT5G25410, AT5G25590, AT5G26080, AT5G26090, AT5G26290, AT5G26300, AT5G26740, AT5G26848,
AT5G27220, AT5G27530, AT5G27860, AT5G28400, AT5G28642, AT5G32590, AT5G35470, AT5G35525, AT5G35960, AT5G36190, AT5G36200, AT5G36260, AT5G36920, AT5G37310, AT5G37474, AT5G37840, AT5G37940, AT5G37960, AT5G38000, AT5G38070, AT5G38170, AT5G38212, AT5G38570, AT5G38690, AT5G38750,
AT5G38760, AT5G38960, AT5G39380, AT5G39450, AT5G39471, AT5G39490, AT5G39580, AT5G39581, AT5G39770, AT5G39850, AT5G40540, AT5G40640, AT5G40700, AT5G40710, AT5G40855, AT5G40860, AT5G40960, AT5G40970, AT5G41050, AT5G41060, AT5G41100, AT5G41450, AT5G41620, AT5G41730, AT5G41740,
AT5G41960, AT5G42053, AT5G42200, AT5G42350, AT5G42360, AT5G42370, AT5G42405, AT5G42570, AT5G42660, AT5G42720, AT5G42930, AT5G43200, AT5G43210, AT5G43230, AT5G43390, AT5G43535, AT5G43755, AT5G43960, AT5G44080, AT5G44565, AT5G44568, AT5G44569, AT5G44578, AT5G44582, AT5G44720,
AT5G44770, AT5G44910, AT5G45120, AT5G45320, AT5G45540, AT5G45720, AT5G45910, AT5G45920, AT5G45973, AT5G46080, AT5G46200, AT5G46710, AT5G46810, AT5G46850, AT5G46874, AT5G47060, AT5G47160, AT5G47170, AT5G47190, AT5G47610, AT5G47635, AT5G47730, AT5G47800, AT5G47980, AT5G48385,
AT5G48465, AT5G48470, AT5G48500, AT5G48657, AT5G48660, AT5G48680, AT5G48800, AT5G49040, AT5G49050, AT5G49215, AT5G49320, AT5G49530, AT5G49610, AT5G49800, AT5G49900, AT5G50010, AT5G50011, AT5G50012, AT5G50120, AT5G50150, AT5G50290, AT5G50780, AT5G50801, AT5G50860, AT5G50900,
AT5G51110, AT5G51190, AT5G51570, AT5G51880, AT5G51920, AT5G52070, AT5G52280, AT5G52430, AT5G52750, AT5G52882, AT5G53020, AT5G53140, AT5G53144, AT5G53270, AT5G53410, AT5G53500, AT5G53570, AT5G53680, AT5G53740, AT5G53750, AT5G54210, AT5G54400, AT5G54950, AT5G55140, AT5G55507,
AT5G55530, AT5G55560, AT5G55860, AT5G56040, AT5G56050, AT5G56060, AT5G56220, AT5G56260, AT5G56365, AT5G56430, AT5G56440, AT5G56480, AT5G56530, AT5G56745, AT5G56790, AT5G56880, AT5G56890, AT5G56920, AT5G57010, AT5G57060, AT5G57130, AT5G57150, AT5G57330, AT5G57500, AT5G57580,
AT5G57710, AT5G57910, AT5G58200, AT5G58390, AT5G58610, AT5G58640, AT5G58784, AT5G58900, AT5G59000, AT5G59105, AT5G59110, AT5G59210, AT5G59360, AT5G59390, AT5G59660, AT5G59790, AT5G59830, AT5G60400, AT5G60610, AT5G60720, AT5G60730, AT5G60760, AT5G60820, AT5G61120, AT5G61190,
AT5G61412, AT5G61495, AT5G62080, AT5G62576, AT5G62620, AT5G62660, AT5G62800, AT5G62820, AT5G62890, AT5G62910, AT5G63020, AT5G63063, AT5G63135, AT5G63180, AT5G63260, AT5G63290, AT5G64030, AT5G64190, AT5G64220, AT5G64320, AT5G64341, AT5G64342, AT5G64343, AT5G64710, AT5G64735,
AT5G65000, AT5G65005, AT5G65170, AT5G65250, AT5G65300, AT5G65575, AT5G65600, AT5G65660, AT5G65687, AT5G65920, AT5G66440, AT5G66600, AT5G66710, AT5G66930, AT5G67000, AT5G67090, AT5G67120, AT5G67200, AT5G67340, AT5G67350, AT5G67460, AT5G67490, ATB BETA, ATB' DELTA, ATBFRUCT1,
ATBRXL2, ATCHX8, ATCSA-1, ATFP8, ATG18D, ATGP4, ATHB-15, ATK2, ATL4H, ATL9, ATMAK3, ATMND1, ATMPK13, ATMYC1, ATPMEPCRD, AtPOT1a, ATSERAT3;1, ATSPS4F, AUG2, AUR1, AVA-P2, AVP1, BAK1, BAM2, BAM3,
BAM4, BAP2, BBX14, BBX15, BBX16, BBX26, BBX28, BBX30, BBX8, BCAT7, BCE2, BEE2, BET10, BETA-OHASE 1, BGAL9, BGLU16, BGLU6, BG_PPAP, bHLH121, BKI1, BLH11, BLH5, BLH7, BLI, BLT,
BMY3, BOA, BOB1, BOU, BPC3, BPM1, BPM2, BRCC36B, BRG3, BRL1, BRL2, BSK5, BTS, BUBR1, BXL1, bZIP16, bZIP2, BZIP27, bZIP4, bZIP5, BZIP9, BZO1, BZO2H3, BZS1, CA2,
CALS1, CAM8, CAMBP25, CAND1, CASP, CB5-C, CBF4, CCB1, CCP2, CDC20.4, cdc2cAt, CDF2, CDPK9, CDS4, CEP1, CHIL, CHLI2, CHR38, CHX18, CHX21, CHX24, CIB5, CID12, CID4, CIL,
ckl5, CKS, CKX6, CLE16, CLE17, CLE19, CLE41, CLE44, CLL2, CLPB2, CLT3, CMPG2, CMT2, CNGC13, CNGC15, CNGC8, CO, COI1, COL9, COR27, CP12-1, cpHsc70-2, CPK13, CPK25, cPT9,
CRCK3, CRF1, CRF11, CRF12, CRF4, CRF6, CRK1, CRK3, CRR6, CRY2, CSD2, CSLA02, CSLA10, CSLD2, CSP3, CSTF77, CSY2, CSY5, CUC1, CUL1, CUL2, CWINV2, CXE12, CYCA1;1, CYCB2;4,
CYCB3;1, CYCD3;3, CYCP4;1, CYP51G1, CYP702A8, CYP705A21, CYP705A25, CYP708A2, CYP709B1, CYP715A1, CYP71A25, CYP71B12, CYP722A1, CYP76C3, CYP77B1, CYP78A8, CYP78A9, CYP79C2, CYP81D1, CYP81D11, CYP81G1, CYP98A9, D27, D6PK, DA1,
DAG1, DAG2, DAR2, DBP1, DCL3, DDI1, DEK1, DFO, DGK2, DGK7, DGL, DGR1, DHDPS1, DI21, DJ1A, DL1C, DMP2, DOF2, DOT5, DPB, DPBF2, DPE2, DPMS3, DREB2B, DRNL,
DSEL, DUF6, DUR, DWA2, DXR, EB1a, EC1.4, ECA1, ECIP1, ECT3, EDA14, EDA34, EDA6, EDS5, EFE, EHB1, EIF4A-2, EIF4A1, EIL3, ELF3, ELF4, ELF4-L1, ELIP2, ELO1, EMB1080,
emb1129, emb1427, EMB1444, EMB1467, EMB2279, EMB2719, emb2731, emb2746, EMB2794, EMB2799, EMB3006, EMB3011, EMB3105, EMB3144, EMF1, ENGase85B, ENODL10, ENODL14, ENODL16, ENODL5, ENODL9, EOL1, ERD2, ERD6, ERF104,
ERF8, ET2, ETO1, EXL6, EXO, EXPA14, EXPA15, EXPA4, EXPA9, EXT3, F8H, FAC1, FAD2, FAF3, FAS2, FBH2, FBS4, FDH, FED A, Fes1A, Fh5, FH6, FH8, FHL, FIM1,
FKD1, FLA6, FOA1, FOLK, FQR1, FRD3, FRI, FRS4, FRUCT5, FTIP1, FtsHi1, FUR1, FUT11, FUT12, FWA, FZR2, G6PD1, GA2OX2, GA2OX4, GAE6, GAI, GALS1, GALT1, GASA5, GATA12,
GATA19, GATA27, GATA5, GATL2, GATL5, GBF6, GCP2, GDU4, GH9B8, GID1B, GID1C, GL3, GLIP3, GLR2.9, GLR3.6, GLTP2, GLU1, GLX1, GLX2-1, GLYI8, GMI1, GMII, GONST4, GOX2, GPP1,
GPT1, GR-RBP3, GRF1, GRF5, GRF6, GRI, GRXC1, GS2, GSL04, GSL1, GSL11, GSL12, GSL8, GSO1, GSTF10, GSTL2, GSTL3, GSTT2, GSTU13, GSTU22, GSTU25, GSTU26, GSTU3, GT2, GTA2,
GulLO3, GulLO4, GUS2, GUS3, GUT1, GYRB2, H2AXA, HA11, HA5, HA9, HAB1, HAM4, HB-2, HB20, HB22, HB33, HCF106, HCF164, HDG1, HEB1, HERK1, HGO, HIPP22, HIPP27, HIR2,
HIS4, HISN6B, HK2, HL, HO4, HON5, Hop1, HRB1, HS1, HSF1, HSFA2, HSL1, HSP60, HSP70, Hsp70-2, HSP91, HSPRO2, HTA11, HTB2, HUA1, HVA22B, HVA22D, HYR1, IAA15, IAA16,
IAA18, IAGLU, IBR5, ICK3, ICU2, IDD11, IDD12, IDD14, IDD16, IDD7, IDH2, IDL1, IDN2, ILL1, IMPA-5, IQD14, IQD25, IQD5, IREG1, IRT3, IRX15-L, ITPK4, J2, J8, JAL23,
JASON, JMJ18, KAN2, KAT1, KCO3, KEA2, KINESIN-13A, KLCR2, KNAT7, KNU, KT1, KTF1, KUP6, KUP9, LAC8, LACS3, LACS9, LAS, LAX1, LBD15, LBO1, LCR, LCR23, LCR29, LCR31,
LCR33, LCR39, LCR41, LCR42, LCR49, LCR57, LCR62, LCR68, LCR69, LCR7, LCR82, LD, LDA, LEJ2, LEW1, LGT8, LHCA4, LHW, LINC1, LIP1, LNG1, LOG4, LOG5, LOJ, LOL2,
LOX3, LOX4, LP1, LPP2, LPP3, LPPbeta, LST8-2, LUG, LUH, LUL4, LUP1, MAKR5, MAP3KA, MAP70-2, MAPKKK5, MBD9, MC8, MCA1, MCM5, MEE14, MEE21, MEE22, MEE40, MEE47, MEE49,
MEE55, MEE59, MEE62, MEF29, MEF3, MES15, MES16, MES5, MES7, MIOX5, MIR157a, MIR160b, MIR160c, MIR166b, MIR166e, MIR168a, MIR172d, MIR395e, MIR395f, MIR397a, MIR399a, MIR407, MIR418, MIR776, MIR829,
MIR839, MIR849, MIR862, MIR866, MIR867, MKK4, ML2, MLO10, MLO12, MLP165, MMT, MNS2, MOD1, MOL1, MP, MPK4, MS1, MSD1, mSFC1, MSL6, MSL9, MT2A, MT2B, MTA, mtLPD2,
MTM1, MTO2, MTO3, MUB1, MUB4, MYB100, MYB101, MYB102, MYB111, MYB113, MYB14, MYB16, MYB22, MYB4, MYB50, MYB56, MYB59, MYB61, MYB69, MYB77, MYB79, MYB80, MYB82, MYB84, MYB86,
MYB96, MYC2, MYR1, NAC005, NAC014, NAC028, NAC032, NAC044, NAC045, NAC047, NAC049, NAC052, NAC053, NAC057, NAC062, NAC077, NAC080, NAC097, NAC100, NAC101, NAC2, NAC3, NADP-ME3, NAF1, NANA,
NAT7, NCLPP7, NdhN, NEK5, NET1A, NET1C, NF-YA5, NF-YB2, NF-YC5, NF-YC7, NFU1, NFU3, NFU4, NGA4, NHL25, NIH, NIK3, NIMIN-2, NKS1, NodGS, NOL, NPGR2, NPH4, NRAMP1, NRAMP2,
NRB4, NRPB3, NRPB6A, NRPD1A, NRPD7, NRS/ER, NRT1.8, NRT2.6, NTL, NTL9, NTMC2T6.1, NTMC2T6.2, NUDT5, NUDX25, NUDX27, NUP1, NVL, OBP2, OBP3, OCT5, OFP1, OLEO3, OMT1, ORC3, ORC4,
ORP4C, OVA1, OVA2, OXS3, PAC1, PAD3, PAHX, PAL4, PAP1, PAP13, PAP15, PAP17, PAP19, PAP2, PAP20, PAP29, PAPS3, PARP1, PBC2, PBE1, PBL1, PCL1, PCME, PCR11, pde194,
PDV1, PECT1, PEI1, PEPC1, PERK1, PERK8, PES2, PEX14, PFA-DSP1, PFD6, PFK4, PFK5, PG1, PGA4, PGIP1, PGK1, PGL4, PHB, PHB3, PHB7, PHP, PHS2, PHV, PHYB, PHYE,
PID, PID2, PIF7, PIN3, PIN4, PIN6, PIP1;5, PIP1C, PIP5K2, PIPK10, PIRL1, PIS2, PKT3, PLA-I{beta]2, PLA-I{gamma}1, PLA2-ALPHA, PLL1, PLP3a, PnsB2, PnsB4, POL, POLGAMMA1, POLGAMMA2, POR C, PP2-A1,
PP2-A13, PP2-A2, PP2-B14, PP2-B5, PPAN, PPC1, pPLAIIIbeta, PPX2, PRA1.G2, PRK1, PRK4, PRL1, PRMT4A, PRS, PSAG, PSD, PSK1, PSK4, PSRP2, PSY1R, PTB3, PTF1, PTI1-4, PTL, PUB17,
PUB22, PUB29, PUM11, PUP5, PUX1, PUX3, PUX4, PWD, PWP2, PXY, PYD1, PYL4, QC, QRT1, QUL2, RAB1A, RABA4B, RABA4C, RALFL13, RALFL3, RALFL33, RAP2.2, RBL14, RBL2, RBL4,
RBP47C, RCAR1, RCI2A, RCK, RD26, REM22, REV1, RGE1, RGF5, RGLG2, RHA2B, RHA3B, RHB1A, RHC2A, RHD1, RIN4, RIP2, RIP4, RKP, RLP29, RLP38, RLP46, RLP55, RLP56, RNEE/G,
RNS3, ROC7, ROPGEF13, ROPGEF5, ROPGEF8, RPK2, RPL, RPL12-B, RPL9, RPN10, RPS14, RPS17, RPS2, RPS28, RPS4, RPT6A, RR2, RR5, RRP41, RRS1, RTFL2, RTNLB3, RUL1, RVE2, SAC51,
SAG101, SAM1, SAP130a, SC3, SCA3, SCAB1, SCL3, SCO3, scpl10, SCPL15, scpl20, scpl28, SCPL45, scpl47, scpl50, SCPL7, SDG11, SDG37, SDH6, SDH8, SDR1, SECA2, SEOR1, SERK2, SETH6,
SFC, SFH3, SFP1, SGR9, SHA, SHN1, SHP2, SHW1, SIG2, SINAT2, SK1, SK41, SKIP2, SKIP5, SKOR, SKS1, sks18, sks9, SLAH2, SLD2, SNAP33, SNF4, SNRK2.10, SOG1, SON1,
SOS3, SP1L2, SP1L4, SPC98, SPDS1, SPH1, SPL, SPL10, SPL15, SPL5, SPPL3, SPX2, SR34b, SRF1, SRF7, SRG1, SRO2, SRS3, SRS5, SRT2, SSL1, SSL3, STH, STM, STOMAGEN,
STT3A, SULTR2;1, SULTR3;5, SUMO5, SUR1, SUS3, SUS6, SUT2, SUT4, SUVH1, SUVH5, SVL1, SWEET1, SWEET12, SWEET3, SYD, SYP112, SYP23, SYP42, SYTD, TADA, TAPX, TAS1A, TBL14, TBL26,
TBL32, TBL36, TBL43, TCH4, TCP20, TCP4, TCX2, TED4, TET5, TFL1, THY-1, TIFY8, TIR1, TLP3, TLP9, TMKL1, TMT1, TOC120, TOC132, TOE2, TOM22-V, TOPP6, TPLATE, TPPF, TPR16,
TPR2, TPS10, TPS7, TRFL5, TRFL6, TRIP-1, TRM14, TRM15, TRM24, TRM26, TRM31, TRP1, TT12, TT16, TUB9, Tudor2, U3B, UAP56a, UBC30, UBC35, UBC6, UBL5, UBP18, UBQ1, UBQ10,
UCC2, UGD3, UGE3, UGT71B5, UGT71C3, UGT75B1, UGT76C2, UGT78D3, UGT84A2, UMAMIT31, UMAMIT41, UMAMIT9, UNE12, UNE9, VAL3, VAM3, VAMP713, VDAC2, VEL1, VGDH2, VHA-A2, VHA-A3, VIP4, VLN2, VLN4,
VPS15, VPS26B, VPS28-1, VPS46.1, VPS46.2, VPS60.1, WAKL10, WAV2, WAVH1, WIP1, WIP3, WOX13, WOX14, WOX4, WOX7, WOX8, WPP1, WRKY17, WRKY20, WRKY21, WRKY25, WRKY29, WRKY31, WRKY32, WRKY39,
WRKY4, WRKY47, WRKY59, WRKY65, WRKY66, WRKY8, XBCP3, XERO1, XI-I, XIF, XIG, XPL1, XTH7, XTH8, XYL4, XYP2, YSL8, YUC9, ZCF61, ZF3, ZIF1, ZIP1, ZPR2
